Organism: Homo sapiens
Source: Enrichr library Rummagene signatures
Set type: gene sets mined from supplementary tables of open-access papers
Resource: https://rummagene.com/

Labelled up (113):
- AAK1 (AP2 associated kinase 1)
- ACVR2B (activin A receptor type 2B)
- AGAP2 (ArfGAP with GTPase domain, ankyrin repeat and PH domain 2)
- AGFG1 (ArfGAP with FG repeats 1)
- AHCTF1 (AT-hook containing transcription factor 1)
- AMBRA1 (autophagy and beclin 1 regulator 1)
- AQP2 (aquaporin 2)
- ARHGEF12 (Rho guanine nucleotide exchange factor 12)
- ARNT (aryl hydrocarbon receptor nuclear translocator)
- BACE1 (beta-secretase 1)
- BCL2 (BCL2 apoptosis regulator)
- BRPF3 (bromodomain and PHD finger containing 3)
- BSPRY (B-box and SPRY domain containing)
- CACNB3 (calcium voltage-gated channel auxiliary subunit beta 3)
- CALM2 (calmodulin 2)
- CD3G (CD3 gamma subunit of T-cell receptor complex)
- CD47 (CD47 molecule)
- CLCN5 (Cl-/H+ antiporter 5)
- COL4A6 (collagen type IV alpha 6 chain)
- CPEB2 (cytoplasmic polyadenylation element binding protein 2)
- DAAM2 (dishevelled associated activator of morphogenesis 2)
- DCX (doublecortin)
- DOCK3 (dedicator of cytokinesis 3)
- EDARADD (EDAR associated via death domain)
- EFNB1 (ephrin B1)
- EGR3 (early growth response 3)
- ELK1 (ETS transcription factor ELK1)
- EPB41 (erythrocyte membrane protein band 4.1)
- FAM131B (family with sequence similarity 131 member B)
- FAM76A (family with sequence similarity 76 member A)
- FOXG1 (forkhead box G1)
- FOXJ1 (forkhead box J1)
- GABPA (GA binding protein transcription factor subunit alpha)
- GAL3ST3 (galactose-3-O-sulfotransferase 3)
- GARRE1 (granule associated Rac and RHOG effector 1)
- HCN4 (hyperpolarization activated cyclic nucleotide gated potassium channel 4)
- HMBOX1 (homeobox containing 1)
- HSPA12A (heat shock protein family A (Hsp70) member 12A)
- IGSF3 (immunoglobulin superfamily member 3)
- KDELR3 (KDEL endoplasmic reticulum protein retention receptor 3)
- KDM7A (lysine demethylase 7A)
- KLF13 (KLF transcription factor 13)
- KLHL18 (kelch like family member 18)
- KLHL3 (kelch like family member 3)
- L2HGDH (L-2-hydroxyglutarate dehydrogenase)
- LIN28A (lin-28 RNA binding posttranscriptional regulator A)
- LRRC8E (leucine rich repeat containing 8 VRAC subunit E)
- LSMEM2 (leucine rich single-pass membrane protein 2)
- LUC7L3 (LUC7 like 3 pre-mRNA splicing factor)
- MARCKS (myristoylated alanine rich protein kinase C substrate)
- MDGA2 (MAM domain containing glycosylphosphatidylinositol anchor 2)
- MED9 (mediator complex subunit 9)
- METAP1 (methionyl aminopeptidase 1)
- METTL9 (methyltransferase 9, His-X-His N1(pi)-histidine)
- MID1 (midline 1)
- MKRN1 (makorin ring finger protein 1)
- MKRN4P (makorin ring finger protein 4, pseudogene)
- MRTFB (myocardin related transcription factor B)
- MSI1 (musashi RNA binding protein 1)
- MYO1E (myosin IE)
- NDRG3 (NDRG family member 3)
- NFKBIZ (NFKB inhibitor zeta)
- NUFIP2 (nuclear FMR1 interacting protein 2)
- OGT (O-linked N-acetylglucosamine (GlcNAc) transferase)
- PAPOLA (poly(A) polymerase alpha)
- PCBP1 (poly(rC) binding protein 1)
- PCBP2 (poly(rC) binding protein 2)
- PCDH9 (protocadherin 9)
- PCGF3 (polycomb group ring finger 3)
- PDE1B (phosphodiesterase 1B)
- PHC2 (polyhomeotic homolog 2)
- PHF20 (PHD finger protein 20)
- PIP4K2B (phosphatidylinositol-5-phosphate 4-kinase type 2 beta)
- PPP1R15B (protein phosphatase 1 regulatory subunit 15B)
- PRRC2C (proline rich coiled-coil 2C)
- RAG1 (recombination activating 1)
- RBM12 (RNA binding motif protein 12)
- REEP3 (receptor accessory protein 3)
- RFX5 (regulatory factor X5)
- RNF144A (ring finger protein 144A)
- RNF44 (ring finger protein 44)
- RUNX1T1 (RUNX1 partner transcriptional co-repressor 1)
- SAMD5 (sterile alpha motif domain containing 5)
- SCARA5 (scavenger receptor class A member 5)
- SHANK2 (SH3 and multiple ankyrin repeat domains 2)
- SLC39A14 (solute carrier family 39 member 14)
- SLF2 (SMC5/6 complex localization factor 2)
- SMARCC1 (SWI/SNF related BAF chromatin remodeling complex subunit C1)
- SOX11 (SRY-box transcription factor 11)
- SPOPL (speckle type BTB/POZ protein like)
- SRRM4 (serine/arginine repetitive matrix 4)
- SRSF3 (serine and arginine rich splicing factor 3)
- SYT9 (synaptotagmin 9)
- TAL1 (TAL bHLH transcription factor 1, erythroid differentiation factor)
- TEAD1 (TEA domain transcription factor 1)
- TEF (TEF transcription factor, PAR bZIP family member)
- TGFB3 (transforming growth factor beta 3)
- TGFBI (transforming growth factor beta induced)
- TGFBR1 (transforming growth factor beta receptor 1)
- TGFBR3 (transforming growth factor beta receptor 3)
- THRB (thyroid hormone receptor beta)
- TNKS2 (tankyrase 2)
- TNNI1 (troponin I1, slow skeletal type)
- TRAF7 (TNF receptor associated factor 7)
- UBE2W (ubiquitin conjugating enzyme E2 W)
- UNC119B (unc-119 lipid binding chaperone B)
- VPS45 (vacuolar protein sorting 45 homolog)
- WBP1L (WW domain binding protein 1 like)
- XPNPEP1 (X-prolyl aminopeptidase 1)
- XPO5 (exportin 5)
- ZBTB47 (zinc finger and BTB domain containing 47)
- ZCCHC2 (zinc finger CCHC-type containing 2)
- ZNF507 (zinc finger protein 507)

Gene set: PMC2896697-425939.f1.xls-UP-hsa-mir-619
Study: PMC2896697
